# phosphofructokinase

Organism: Homo sapiens
Source: Harmonizome dataset GeneRIF Biological Term Annotations
Set type: biological term
Association: gene-biological term associations from literature-supported statements describing functions of genes
Measurement: association by literature curation

Genes (7):
- AMPD3 (adenosine monophosphate deaminase 3)
- CAV1 (caveolin 1)
- FBP1 (fructose-bisphosphatase 1)
- PFKFB3 (6-phosphofructo-2-kinase/fructose-2,6-biphosphatase 3)
- PFKM (phosphofructokinase, muscle)
- PFKP (phosphofructokinase, platelet)
- SLC2A4 (solute carrier family 2 member 4)
